# vascular endothelial growth factor receptor activity

Organism: Rattus norvegicus
Source: Gene Ontology annotations
Aspect: molecular function
Evidence codes: IBA biological aspect of ancestor; IEA electronic annotation; IMP mutant phenotype; ISO sequence orthology; ISS sequence or structural similarity

Combining with a vascular endothelial growth factor (VEGF) receptor ligand and transmitting the signal across the plasma membrane to initiate a change in cell activity.

Genes annotated directly (6):
- Flt1 (Fms related receptor tyrosine kinase 1): enables, IMP PMID:15785231; IEA; IBA; ISO
- Flt4 (Fms related receptor tyrosine kinase 4): enables, IMP PMID:11683876; ISS; IBA; IEA; 1 more
- Kdr (kinase insert domain receptor): enables, IMP PMID:15785231; IMP PMID:9442048; IEA; IBA; 1 more
- Nrp1 (neuropilin 1): enables, IEA; IBA; ISO
- Nrp2 (neuropilin 2): enables, IEA
- Pdgfra (platelet derived growth factor receptor alpha): enables, ISS; ISO

Identifier: GO:0005021
Synonyms: vascular endothelial growth factor E-activated receptor activity; vascular endothelial growth factor-activated receptor activity; VEGF receptor activity; VEGF-activated receptor activity; VEGFR activity
Parent terms: is a transmembrane receptor protein tyrosine kinase activity
